Organism: Homo sapiens
Source: DrugCentral

Targets (4):
- RARG (retinoic acid receptor gamma): agonist; mechanism of action; pKi 6.89; nuclear hormone receptor
- GLRA1 (glycine receptor alpha 1): pEC50 5.89; ion channel
- RARA (retinoic acid receptor alpha): pKi 5.96; nuclear hormone receptor
- RARB (retinoic acid receptor beta): agonist; mechanism of action; pKi 7.47; nuclear hormone receptor

Compound: adapalene
